Compounds and their targets, Probes & Drugs
Organism: Homo sapiens
Each line gives the genes, then the name.

SLC6A11 (cellular pActivity 4.08); SLC6A1 (cellular pActivity 4.3); SLC6A13 (cellular pActivity 4.33) -> DL-3-AMINOBUTYRIC ACID
SLC6A11 (cellular pActivity 4.12); SLC6A12 (cellular pActivity 6.23) -> PD085817
SLC6A11 (cellular pActivity 4.64) -> Deamino-histidine
SLC6A11 (cellular pActivity 5.35) -> PD196866
SLC6A12 (cellular pActivity 4.32) -> N-methyl-exo-THPO
SLC6A12 (cellular pActivity 4.38); SLC6A13 (cellular pActivity 4.2) -> PD243586
SLC6A12 (cellular pActivity 5.01) -> BPDBA
SLC6A12 (inhibitor; biochemical pActivity 4.0); SLC6A1 (inhibitor; biochemical pActivity 5.4) -> LU32-176B
SLC6A13 (cellular pActivity 4.4); SLC6A11 (cellular pActivity 4.5) -> DL-2,3-Diaminopropionic acid monohydroch
SLC6A19 (inhibitor; biochemical pActivity 5.11) -> inhibitor E4
SLC6A19 (inhibitor; biochemical pActivity 5.31) -> inhibitor CB3
SLC6A19 (inhibitor; biochemical pActivity 5.47) -> inhibitor E18
SLC6A19 (inhibitor; biochemical pActivity 6.4; cellular pActivity 6.43) -> CINROMIDE
SLC6A2 (biochemical pActivity 4.89); PTGS1 (biochemical pActivity 4.55); SLC6A4 (biochemical pActivity 5.7) -> DELAMANID
SLC6A2 (biochemical pActivity 4.99); LMNA (biochemical pActivity 4.45); MAOA (biochemical pActivity 4.81) -> METAXALONE
SLC6A2 (biochemical pActivity 5.0); NET1 (biochemical pActivity 5.0) -> PD216916
SLC6A2 (biochemical pActivity 5.07); SLC6A4 (cellular pActivity 5.57); SLC6A3 (biochemical pActivity 8.24; cellular pActivity 7.28) -> RTI-219
SLC6A2 (biochemical pActivity 5.14); SLC6A4 (biochemical pActivity 5.75) -> PD182777
SLC6A2 (biochemical pActivity 5.29); SLC6A4 (biochemical pActivity 6.24); NR1I3 (biochemical pActivity 5.39) -> TIRACIZINE
SLC6A2 (biochemical pActivity 5.33); ADRA1A (biochemical pActivity 6.52); SLC6A4 (biochemical pActivity 5.8) -> Wy 45494
SLC6A2 (biochemical pActivity 5.75); SLC6A4 (biochemical pActivity 5.54) -> PD179571
SLC6A2 (biochemical pActivity 5.88); SLC6A3 (biochemical pActivity 7.4); SLC6A4 (biochemical pActivity 9.15) -> PD178884
SLC6A2 (biochemical pActivity 5.96); SLC6A4 (biochemical pActivity 7.46); SLC6A3 (biochemical pActivity 5.68) -> PD177959
SLC6A2 (biochemical pActivity 6.0); SLC6A4 (biochemical pActivity 7.09) -> p-IODOAMPHETAMINE
SLC6A2 (biochemical pActivity 6.07); SLC6A4 (biochemical pActivity 7.09) -> PD048282
SLC6A2 (biochemical pActivity 6.11); SLC6A3 (biochemical pActivity 5.83); SLC6A4 (biochemical pActivity 8.74) -> PD180951
SLC6A2 (biochemical pActivity 6.17); SLC6A3 (cellular pActivity 6.08); SLC6A4 (biochemical pActivity 10.89; cellular pActivity 9.93) -> ADAM I-123
SLC6A2 (biochemical pActivity 6.35); SLC6A4 (biochemical pActivity 5.8) -> N-(2-oxazolemethyl)milnacipran
SLC6A2 (biochemical pActivity 6.38); SLC6A3 (biochemical pActivity 8.53); SLC6A4 (biochemical pActivity 7.22) -> PD070508
SLC6A2 (biochemical pActivity 6.44); SLC6A4 (biochemical pActivity 5.84; cellular pActivity 6.27); ADRA1A (biochemical pActivity 6.44) -> PD091795
SLC6A2 (biochemical pActivity 6.46); GRM5 (modulator; biochemical pActivity 7.77; drug target) -> ADX-10059
SLC6A2 (biochemical pActivity 6.46); SLC6A4 (biochemical pActivity 5.28); SLC6A3 (biochemical pActivity 5.57) -> PD179635
SLC6A2 (biochemical pActivity 6.58); SLC6A3 (biochemical pActivity 8.59); SLC6A4 (biochemical pActivity 6.83) -> PD085958
SLC6A2 (biochemical pActivity 6.68); SLC6A3 (biochemical pActivity 8.57); SLC6A4 (biochemical pActivity 5.67) -> ICX5609016
SLC6A2 (biochemical pActivity 6.68); SLC6A4 (biochemical pActivity 6.96) -> PD092430
SLC6A2 (biochemical pActivity 6.83) -> PD178230
SLC6A2 (biochemical pActivity 6.99; cellular pActivity 6.66); SLC6A3 (biochemical pActivity 6.89; cellular pActivity 7.06); SLC6A4 (biochemical pActivity 6.88; cellular pActivity 6.89) -> DOV-102677
SLC6A2 (biochemical pActivity 7.04); SLC6A4 (biochemical pActivity 8.08) -> N-benzyl-N-isobutylpiperidin-4-amine
SLC6A2 (biochemical pActivity 7.08); SLC6A4 (biochemical pActivity 7.15) -> PD092444
SLC6A2 (biochemical pActivity 7.16); SLC6A4 (biochemical pActivity 9.0) -> PD185869
